Organism: Homo sapiens
Source: Enrichr library PanglaoDB Augmented 2021
Set type: marker genes of a cell type
Resource: https://panglaodb.se/

Genes (114):
- RGS7BP (regulator of G protein signaling 7 binding protein)
- MAP2 (microtubule associated protein 2)
- CNTFR (ciliary neurotrophic factor receptor)
- SLC1A3 (solute carrier family 1 member 3)
- PTPRZ1 (protein tyrosine phosphatase receptor type Z1)
- ADGRL3 (adhesion G protein-coupled receptor L3)
- IGFBP5 (insulin like growth factor binding protein 5)
- SPRY1 (sprouty RTK signaling antagonist 1)
- NCAN (neurocan)
- NTM (neurotrimin)
- PDZRN3 (PDZ domain containing ring finger 3)
- STMN2 (stathmin 2)
- CLVS2 (clavesin 2)
- DOK5 (docking protein 5)
- PCDH19 (protocadherin 19)
- DCLK1 (doublecortin like kinase 1)
- PPFIA2 (PPFI scaffold protein A2)
- ARNT2 (aryl hydrocarbon receptor nuclear translocator 2)
- BOC (BOC cell adhesion associated, oncogene regulated)
- GUCY1A2 (guanylate cyclase 1 soluble subunit alpha 2)
- AXIN2 (axin 2)
- ASTN1 (astrotactin 1)
- PURG (purine rich element binding protein G)
- SLC6A1 (solute carrier family 6 member 1)
- ADCYAP1R1 (ADCYAP receptor type I)
- MARK1 (microtubule affinity regulating kinase 1)
- GFAP (glial fibrillary acidic protein)
- NFASC (neurofascin)
- SHC3 (SHC adaptor protein 3)
- SLC35F1 (solute carrier family 35 member F1)
- NACAD (NAC alpha domain containing)
- CNTN2 (contactin 2)
- MAPK10 (mitogen-activated protein kinase 10)
- CDH4 (cadherin 4)
- GRIA2 (glutamate ionotropic receptor AMPA type subunit 2)
- GPM6B (glycoprotein M6B)
- AQP4 (aquaporin 4)
- SNAP91 (synaptosome associated protein 91)
- FAT3 (FAT atypical cadherin 3)
- DKK3 (dickkopf Wnt signaling pathway inhibitor 3)
- NOTCH3 (notch receptor 3)
- TMEM178A (transmembrane protein 178A)
- FBXL7 (F-box and leucine rich repeat protein 7)
- CORO2B (coronin 2B)
- ASXL3 (ASXL transcriptional regulator 3)
- LRCH2 (leucine rich repeats and calponin homology domain containing 2)
- DPYSL3 (dihydropyrimidinase like 3)
- MAGEL2 (MAGE family member L2)
- RCAN2 (regulator of calcineurin 2)
- PLP1 (proteolipid protein 1)
- ID4 (inhibitor of DNA binding 4)
- NPAS3 (neuronal PAS domain protein 3)
- LY6H (lymphocyte antigen 6 family member H)
- ZNF423 (zinc finger protein 423)
- FAM13C (family with sequence similarity 13 member C)
- ADGRA1 (adhesion G protein-coupled receptor A1)
- ADGRB3 (adhesion G protein-coupled receptor B3)
- MEGF10 (multiple EGF like domains 10)
- NDRG4 (NDRG family member 4)
- C11orf87 (chromosome 11 open reading frame 87)
- CACNA2D1 (calcium voltage-gated channel auxiliary subunit alpha2delta 1)
- MAP6 (microtubule associated protein 6)
- PTPRD (protein tyrosine phosphatase receptor type D)
- PTPN5 (protein tyrosine phosphatase non-receptor type 5)
- OLIG2 (oligodendrocyte transcription factor 2)
- TRIL (TLR4 interactor with leucine rich repeats)
- PLPPR4 (phospholipid phosphatase related 4)
- VCAM1 (vascular cell adhesion molecule 1)
- SHISA6 (shisa family member 6)
- TMEM47 (transmembrane protein 47)
- GLI3 (GLI family zinc finger 3)
- SYNDIG1 (synapse differentiation inducing 1)
- NOVA1 (NOVA alternative splicing regulator 1)
- CRMP1 (collapsin response mediator protein 1)
- EMX2 (empty spiracles homeobox 2)
- MAPK4 (mitogen-activated protein kinase 4)
- GPRC5B (G protein-coupled receptor class C group 5 member B)
- ATP1A2 (ATPase Na+/K+ transporting subunit alpha 2)
- EFNB3 (ephrin B3)
- TRIM2 (tripartite motif containing 2)
- GJA1 (gap junction protein alpha 1)
- LRRC3B (leucine rich repeat containing 3B)
- RUNX1T1 (RUNX1 partner transcriptional co-repressor 1)
- TCEAL7 (transcription elongation factor A like 7)
- ANK2 (ankyrin 2)
- LRRC4C (leucine rich repeat containing 4C)
- SLIT2 (slit guidance ligand 2)
- CSRNP3 (cysteine and serine rich nuclear protein 3)
- RIIAD1 (regulatory subunit of type II PKA R-subunit domain containing 1)
- TMEM200C (transmembrane protein 200C)
- CADM3 (cell adhesion molecule 3)
- SEMA6D (semaphorin 6D)
- BRINP1 (BMP/retinoic acid inducible neural specific 1)
- PAX6 (paired box 6)
- PTN (pleiotrophin)
- PCDH17 (protocadherin 17)
- ZNF536 (zinc finger protein 536)
- TSPAN11 (tetraspanin 11)
- TMEM35A (transmembrane protein 35A)
- PDGFD (platelet derived growth factor D)
- NLGN1 (neuroligin 1)
- HES5 (hes family bHLH transcription factor 5)
- KCNIP1 (potassium voltage-gated channel interacting protein 1)
- CPE (carboxypeptidase E)
- LRP4 (LDL receptor related protein 4)
- GAP43 (growth associated protein 43)
- OPCML (opioid binding protein/cell adhesion molecule like)
- DCLK2 (doublecortin like kinase 2)
- PHYHIPL (phytanoyl-CoA 2-hydroxylase interacting protein like)
- MAP1B (microtubule associated protein 1B)
- FAIM2 (Fas apoptotic inhibitory molecule 2)
- NTRK2 (neurotrophic receptor tyrosine kinase 2)
- EFS (embryonal Fyn-associated substrate)
- SEMA5B (semaphorin 5B)

Gene set: Radial Glia Cells
